Gene set: GPR52 IDG GPCR ARCHS4 coexpression
Species: Homo sapiens
Database: Enrichr library ARCHS4 IDG Coexp
Set type: genes whose expression correlates most with the named gene across public RNA-seq samples
Resource: http://amp.pharm.mssm.edu/archs4

Genes (299):
AC013267.1, AC023271.1, AC090286.2, AC096921.2, AC103563.4, AKAP11, AKAP13, ALPK1, AMER3, ANKRD36, ANKRD36BP2, ANKRD44, ANO3, AP000769.1, APC, AQR, ARAP2, ARHGAP26, ARID1B, ASH1L, ATAD2B, ATM, ATP8A1, BAZ2B, BCL2,
BIRC6, BLTP1, BNIP3L, BNIP3P11, BPTF, BRWD1, BTAF1, BTBD8, C11orf42, C4orf50, C6orf58, CACNA1E, CACNB4, CAMK4, CCDC144A, CCDC144BP, CD83, CDH9, CDK13, CDK3, CDKL5, CDR1, CENPUP2, CEP350, CFLAR,
CHD2, CHORDC1, CICP13, CLEC16A, CLN5, CR1, CSMD3, CTB-133G6.1, CTB-47B8.5, CTD-2244C20.1, CTTNBP2, CYP2AB1P, DDHD1, DDX6, DENND4A, DGKB, DGKH, DGKI, DICER1, DMXL1, DNAJC10, DOCK10, DOCK11, DOCK2, DOCK8,
DRD1, DUX4L9, EIF2AK3, EIF3KP1, EPB41, EPHA6, EPS15, ERBIN, FAM13B, FAM90A11, GABRA4, GHRHR, GLYATL1B, GNAL, GNG7, GOLGA5P1, GPATCH2L, GPR155, GPR61, GPR88, GRAPL, GRIA1, GRIN2B, GUCY1A2, GVINP1,
GXYLT1P3, HECTD4, HELZ, HERC1, HERC4, HPCA, IGBP1P4, IGHV3-62, IGLJ2, IGLV3-25, IGLV4-60, IKZF2, INSYN2B, INVS, IRAG2, ITGA4, ITPR2, ITSN2, JMJD1C, KAT6A, KCNA4, KCNB2, KCNT2, KHSRPP1, KIAA1328,
KLHL1, KLHL6, KMT2C, KNL1, KRT18P40, KRT222, LMO3, LNPEP, LRBA, LRCH1, LRRC7, LRRK2, LY75-CD302, LYST, MACF1, MAP3K5, MARCKSL1P1, MBD5, MC4R, MCOLN2, MCTP2, MDM4, MGA, MKRN1, MRTFB,
MTND5P24, MTRNR2L1, MYCBP2, MYO9A, NAB1, NCOA3, NFAT5, OR7E7P, OSBPL8, OTOP3, OTULIN, OXNAD1, PARP14, PARP8, PCLO, PCNT, PCNX1, PDCD4, PDE10A, PDE1B, PHF3, PIEZO2, PIK3CA, PIP4K2A, PMCHL2,
PMS2P11, PPIP5K2, PPM1A, PPP1R9A, PRDM2, PRDX3P4, PRKCB, PROX2, PTPN5, PTPRC, PTPRJ, PTPRO, QRICH2, RABGAP1L, RAPGEF6, RBBP8P1, RESF1, RGPD8, RGS13, RGS17P1, RGS7BP, RICTOR, RNF169, RP11-107K17.2, RP11-1212A22.7,
RP11-124L9.2, RP11-188C12.2, RP11-311B14.1, RP11-356C4.6, RP11-382H24.2, RP11-407P18.1, RP11-420A21.1, RP11-430C7.2, RP11-472I20.5, RP11-474L11.5, RP11-568K15.1, RP11-613F22.6, RP11-61L23.2, RP11-728K20.1, RP11-792A8.3, RP11-793H13.12, RP11-864J10.2, RP11-876N24.1, RP5-1042K10.12, RPL13P4, RPL7P11, RUBCNL, RUNX1T1, RYR2, RYR3,
SERPINA9, SETP21, SETX, SHOC1, SIPA1L1, SLC15A4, SLC15A5, SLC2A3P2, SLC30A4, SLC35G6, SLC8A1, SLC9A3P3, SLC9A7, SLCO3A1, SMARCA2, SMCHD1, SMG1, SMG1P1, SMG1P2, SMG1P3, SMG1P5, SNCA, SORL1, SOWAHA, SPATA20P1,
SPG11, SRMP2, SRPK2, SSH2, ST8SIA3, STK4, SV2C, SWAP70, SYNDIG1L, SYNE1, SYNE2, SZT2, TACR3, TAF4B, TANK, TASOR2, TATDN1P1, TCP11L2, TET2, TIGD1, TMEM131L, TMEM14EP, TPP2, TRANK1, TRAV13-1,
TRBV23-1, TSC1, TUBAP1, TULP4, TUT7, TYRO3P, UBE4A, UBR2, UBR5, USP15, USP32P2, USP34, UTRN, VPS13A, VPS13B, VPS13C, VPS13D, VPS50, WDFY3, WNK1, ZBED6, ZBTB37, ZNF433, ZNF683
